SP1 (Sp1 transcription factor)
Homo sapiens, ChEA3 tissue library, lung

Content: genes co-expressed with the factor in samples of this tissue

Co-expressed genes (300):
PUM2, ZC3H11A, NSD1, CTNND1, TCF20, MED13, EIF4B, STRN, MED13L, AKAP11, USP24, ZMYM4, RAVER2, DYRK1A, RABGAP1, DDX17, EP300, PHF2, SOS1, SLK, MED14, PDS5A, ZNF609, CNOT1, PKP4,
SETD2, RNF169, TRIP12, ARFGEF2, GTF2I, AFF1, TJP1, ARHGAP35, PRR14L, ANKRD17, KLHDC10, CCDC6, ECPAS, DICER1, CHD8, ELK4, HUWE1, PANK3, WDFY3, MARF1, TOP2B, FBXO11, PIK3C2A, PRRC2B, PHF3,
KIDINS220, AFF4, SETD5, ZNF318, ARHGEF11, DDX6, SMAD4, PAFAH1B1, NR2C2, NUFIP2, FNBP1L, EPC2, RYK, FEM1B, CAMSAP2, SCAF8, ATXN1L, PRKCI, ADAR, NF1, WNK1, ASH1L, ARHGAP21, TET3, PKN2,
NOTCH2, RALGAPB, GSK3B, FAM120A, BPTF, ZNF664, KMT2D, ZFP62, ZBTB44, RBM27, MAML1, CREBBP, PURB, GOLGB1, ZNF704, AP1G1, AFDN, POGK, MIB1, RBM26, TPR, UBR3, FAM168A, ANKIB1, BRWD3,
PTBP3, SEC16A, ZCCHC14, DOCK1, RFX7, SPIN1, KIAA1671, NUMA1, VEZF1, WDR26, CHD6, XPO1, ZMYM2, SP3, CHD3, PRRC2C, USP34, SF3B1, ERBIN, BLTP2, ZMYND11, MTOR, ZNF592, ZKSCAN8, ICE1,
YAP1, ARHGEF12, UBR5, NCOA6, FUBP1, AHNAK, UBN2, ZFP91, MAP3K2, CDK13, ZNF510, DIP2B, CSDE1, ARFGEF1, DLG3, BLTP1, RCOR1, MTX3, ZBTB41, CLOCK, POGZ, SH3D19, CTDSP2, MDN1, UBP1,
PIKFYVE, MED12, CASK, ACIN1, PIP4K2B, TRAPPC11, APP, RANBP2, CTNNB1, FAM20B, KDM3B, CDC42BPB, ZBTB39, SPEN, ZNF436, TRAK1, APPL1, KHNYN, OGT, TMTC2, FMNL2, DMXL1, HECTD4, FHIP1A, ZFYVE9,
FAM199X, TANC1, ANKRD50, ZNF740, TRRAP, BAZ1B, TAB2, ZMYM3, DESI2, ADGRL2, ATG2B, MTR, EFCAB14, DNAJC13, CHD4, HTT, PICALM, MIER3, DOP1A, SCARB2, CMTM4, BMPR2, USP9X, KIF1B, C2CD5,
CEP350, CPNE3, MPRIP, RBM12, INO80, MPDZ, ZDHHC20, LMTK2, ARHGAP5, TARBP1, RBM12B, TNKS2, MRTFB, HNRNPU, PRPF8, NCOA2, KIF5B, UHMK1, SRRM2, NSD3, ZNF532, PIK3C2B, BCL9, MATR3, ARHGAP12,
ROCK2, EDEM3, NCKAP1, ESRP1, BAZ2A, SMCR8, TMEM131, USP32, CREBZF, VPS54, MACF1, RIF1, CTPS2, BTAF1, ZBTB40, PIK3CA, XPO7, CLTC, SIN3A, RERE, RB1CC1, APC, PTPN11, MAML2, UBXN7,
KMT2C, CAPRIN1, CILK1, MLLT10, VPS13D, SPECC1L, CD2AP, OTUD4, DYNC1LI2, RAPH1, DOCK9, NPEPPS, PARP4, DST, KMT2A, PATZ1, PBX2, KDM5B, EP400, EIF3A, PHF10, HP1BP3, CUL4B, SERINC5, MLLT6,
RGP1, BOD1L1, BRAF, CAST, PDCD6IP, RALGAPA2, PTPRF, TOMM20, U2SURP, PAN2, NBR1, MTMR4, DDI2, HNRNPA3, IRF2BP2, TBL1XR1, KCTD3, PCM1, QSER1, DYNC1H1, DPY19L4, PHF8, ZBTB5, CTNNA1, BRPF3
